# glutamate signaling pathway

Organism: Rattus norvegicus
Source: Rat Genome Database Pathway Ontology annotations
Evidence codes: IEA electronic annotation

Glutamate signaling via the ionotropic AMPA or NMDA and several metabotropic receptors plays important roles in the modulation of synaptic plasticity, long term depression or potentiation, and in learning and memory.

Genes annotated directly: IEA from KEGG (126):
- Adcy1 (adenylate cyclase 1)
- Adcy2 (adenylate cyclase 2)
- Adcy3 (adenylate cyclase 3)
- Adcy4 (adenylate cyclase 4)
- Adcy5 (adenylate cyclase 5)
- Adcy6 (adenylate cyclase 6)
- Adcy7 (adenylate cyclase 7)
- Adcy8 (adenylate cyclase 8)
- Adcy9 (adenylate cyclase 9)
- Cacna1a (calcium voltage-gated channel subunit alpha1 A)
- Cacna1c (calcium voltage-gated channel subunit alpha1 C)
- Cacna1d (calcium voltage-gated channel subunit alpha1 D)
- Chp1 (calcineurin-like EF-hand protein 1)
- Chp1l1 (calcineurin-like EF-hand protein 1 like 1)
- Chp2 (calcineurin-like EF hand protein 2)
- Dlg4 (discs large MAGUK scaffold protein 4)
- Dlgap1 (DLG associated protein 1)
- Gls (glutaminase)
- Gls2 (glutaminase 2)
- Glul (glutamate-ammonia ligase)
- Gnai1 (G protein subunit alpha i1)
- Gnai2 (G protein subunit alpha i2)
- Gnai3 (G protein subunit alpha i3)
- Gnao1 (G protein subunit alpha o1)
- Gnaq (G protein subunit alpha q)
- Gnas (GNAS complex locus)
- Gnb1 (G protein subunit beta 1)
- Gnb2 (G protein subunit beta 2)
- Gnb3 (G protein subunit beta 3)
- Gnb4 (G protein subunit beta 4)
- Gnb5 (G protein subunit beta 5)
- Gng10 (G protein subunit gamma 10)
- Gng11 (G protein subunit gamma 11)
- Gng12 (G protein subunit gamma 12)
- Gng13 (G protein subunit gamma 13)
- Gng2 (G protein subunit gamma 2)
- Gng3 (G protein subunit gamma 3)
- Gng4 (G protein subunit gamma 4)
- Gng5 (G protein subunit gamma 5)
- Gng7 (G protein subunit gamma 7)
- Gng8 (G protein subunit gamma 8)
- Gngt1 (G protein subunit gamma transducin 1)
- Gngt2 (G protein subunit gamma transducin 2)
- Gria1 (glutamate ionotropic receptor AMPA type subunit 1)
- Gria2 (glutamate ionotropic receptor AMPA type subunit 2)
- Gria3 (glutamate ionotropic receptor AMPA type subunit 3)
- Gria4 (glutamate ionotropic receptor AMPA type subunit 4)
- Grik1 (glutamate ionotropic receptor kainate type subunit 1)
- Grik2 (glutamate ionotropic receptor kainate type subunit 2)
- Grik3 (glutamate ionotropic receptor kainate type subunit 3)
- Grik4 (glutamate ionotropic receptor kainate type subunit 4)
- Grik5 (glutamate ionotropic receptor kainate type subunit 5)
- Grin1 (glutamate ionotropic receptor NMDA type subunit 1)
- Grin2a (glutamate ionotropic receptor NMDA type subunit 2A)
- Grin2b (glutamate ionotropic receptor NMDA type subunit 2B)
- Grin2c (glutamate ionotropic receptor NMDA type subunit 2C)
- Grin2d (glutamate ionotropic receptor NMDA type subunit 2D)
- Grin3a (glutamate ionotropic receptor NMDA type subunit 3A)
- Grin3b (glutamate ionotropic receptor NMDA type subunit 3B)
- Grk2 (G protein-coupled receptor kinase 2)
- Grk3 (G protein-coupled receptor kinase 3)
- Grm1 (glutamate metabotropic receptor 1)
- Grm2 (glutamate metabotropic receptor 2)
- Grm3 (glutamate metabotropic receptor 3)
- Grm4 (glutamate metabotropic receptor 4)
- Grm5 (glutamate metabotropic receptor 5)
- Grm6 (glutamate metabotropic receptor 6)
- Grm7 (glutamate metabotropic receptor 7)
- Grm8 (glutamate metabotropic receptor 8)
- Homer1 (homer scaffold protein 1)
- Homer2 (homer scaffold protein 2)
- Homer3 (homer scaffold protein 3)
- Itpr1 (inositol 1,4,5-trisphosphate receptor, type 1)
- Itpr2 (inositol 1,4,5-trisphosphate receptor, type 2)
- Itpr3 (inositol 1,4,5-trisphosphate receptor, type 3)
- Kcnj3 (potassium inwardly-rectifying channel, subfamily J, member 3)
- LOC120102456 (calcineurin B homologous protein 1-like)
- Mapk1 (mitogen activated protein kinase 1)
- Mapk3 (mitogen activated protein kinase 3)
- Pla2g10 (phospholipase A2, group X)
- Pla2g12a (phospholipase A2, group XIIA)
- Pla2g12b (phospholipase A2, group XIIB)
- Pla2g1b (phospholipase A2 group IB)
- Pla2g2a (phospholipase A2 group IIA)
- Pla2g2c (phospholipase A2, group IIC)
- Pla2g2d (phospholipase A2, group IID)
- Pla2g2f (phospholipase A2, group IIF)
- Pla2g3 (phospholipase A2, group III)
- Pla2g4a (phospholipase A2 group 4A)
- Pla2g4b (phospholipase A2 group IVB)
- Pla2g4e (phospholipase A2, group IVE)
- Pla2g4f (phospholipase A2, group IVF)
- Pla2g5 (phospholipase A2, group V)
- Pla2g6 (phospholipase A2 group VI)
- Plcb1 (phospholipase C beta 1)
- Plcb2 (phospholipase C, beta 2)
- Plcb3 (phospholipase C beta 3)
- Plcb4 (phospholipase C, beta 4)
- Pld1 (phospholipase D1)
- Pld2 (phospholipase D2)
- Ppp3ca (protein phosphatase 3 catalytic subunit alpha)
- Ppp3cb (protein phosphatase 3 catalytic subunit beta)
- Ppp3cc (protein phosphatase 3 catalytic subunit gamma)
- Ppp3r1 (protein phosphatase 3, regulatory subunit B, alpha)
- Ppp3r2 (protein phosphatase 3, regulatory subunit B, beta)
- Prkaca (protein kinase cAMP-activated catalytic subunit alpha)
- Prkacb (protein kinase cAMP-activated catalytic subunit beta)
- Prkca (protein kinase C, alpha)
- Prkcb (protein kinase C, beta)
- Prkcg (protein kinase C, gamma)
- Prkx (protein kinase cAMP-dependent X-linked catalytic subunit)
- Shank1 (SH3 and multiple ankyrin repeat domains 1)
- Shank2 (SH3 and multiple ankyrin repeat domains 2)
- Shank3 (SH3 and multiple ankyrin repeat domains 3)
- Slc17a6 (solute carrier family 17 member 6)
- Slc17a7 (solute carrier family 17 member 7)
- Slc17a8 (solute carrier family 17 member 8)
- Slc1a1 (solute carrier family 1 member 1)
- Slc1a2 (solute carrier family 1 member 2)
- Slc1a3 (solute carrier family 1 member 3)
- Slc1a6 (solute carrier family 1 member 6)
- Slc1a7 (solute carrier family 1 member 7)
- Slc38a1 (solute carrier family 38, member 1)
- Slc38a2 (solute carrier family 38, member 2)
- Slc38a3 (solute carrier family 38, member 3)
- Trpc1 (transient receptor potential cation channel, subfamily C, member 1)

Identifier: PW:0000844
Parent terms: is a excitatory synaptic transmission pathway
